Organism: Saccharomyces cerevisiae S288C
Source: Gene Ontology annotations
Aspect: molecular function
Evidence codes: IEA electronic annotation

Genes annotated directly (1):
- SCS7 (fatty acid alpha-hydroxylase): enables, IEA

GO term: 4-hydroxysphinganine ceramide fatty acyl 2-hydroxylase activity
Catalysis of the reaction: an N-(1,2 saturated acyl)-(4R)-hydroxysphinganine + 2 Fe(II)-[cytochrome b5] + 2 H+ + O2 = an N-(2R-hydroxyacyl)-4R-hydroxysphinganine + 2 Fe(III)-[cytochrome b5] + H2O.
Identifier: GO:0120521
Parent terms: is a fatty acid 2-hydroxylase activity
